Organism: Homo sapiens
Source: KEA3, GTEx.coexp library
Content: genes co-expressed with the kinase across GTEx samples

Co-expressed genes (300):
GAPT, LAX1, PIK3R5, IL12RB1, RHOG, ARHGAP27, ACAP1, APOBEC3G, IRF7, SIPA1, CYBA, PPP1CA, ABT1, HLA-F, ARHGAP45, INPP5D, HLA-DOB, STAP1, CD79A, ARHGAP4, SP140, BAK1, C16orf54, GRK2, GRAP,
CORO1A, RAC2, GRK6, PDE6G, GMIP, CDC42SE1, APOBEC3D, PSMB10, SIGLEC7, B3GNT8, PIK3AP1, DBNL, SYK, DCLRE1C, RIN3, IRF2, SLC12A9, RHBDF2, PTPN7, ITGB7, JAML, CYTH4, ARAP1, TIPE2, BTK,
TRIM14, CERKL, LPXN, UNC119, FGD3, SH3BP1, ADCY7, FBXO46, THEMIS2, RASAL3, CFP, LSP1, IGFLR1, CD37, TBC1D10C, TYK2, APOBR, CD48, IFI30, GNGT2, MIR3667HG, LIMD2, SHKBP1, ARPC2, PSMB9,
UNC13D, PLAC8, ITGB2, HCK, CD300A, IL10RB, SCIMP, NCF1, ARHGEF1, LY86, EFHD2, UBASH3A, NAPSB, SCLT1, LCP1, CASP1, ARID3A, MYO1F, NBEAL2, MOB3A, DOK3, LAPTM5, ATG16L2, LYN, CYBC1,
MFNG, HLA-B, ST8SIA4, RGS19, NAGK, APBB1IP, GRB2, NRROS, ARHGAP25, PSD4, IRAG2, TLR9, PTPN22, STK17B, VAV1, AIM2, GEMIN7, PSMB8, FMNL1, NUP210, NLRC3, NCF4, WDFY4, AKNA, PYCARD,
NCKAP1L, PPP4C, SP110, LINC00426, ITGAL, PTPRCAP, ARHGAP9, CXorf38, ZDHHC18, CD53, SELPLG, KLHDC7B, LAT2, LINC01215, LMNB1, PATL2, GPSM3, ZNF101, CD300LF, STK4, CEACAM21, CAPZA1, E2F2, RNASET2, PSMB8-AS1,
DOK1, IKZF1, SLAMF6, CHFR, LINC00877, GIMAP2, NLRC5, ABRACL, JAK3, CARD9, LILRB2, OSTF1, CD79B, STK10, CD33, RINL, ITGB2-AS1, RPS6KA1, STXBP2, DENND1C, WAS, UNC93B1, LILRB1, PTPRC, OAS1,
SEMA4A, CXCR5, TRAF3IP3, CASP2, SNX20, PSTPIP1, TLR6, IL2RG, LTB, SNX11, LINC00528, ZBP1, DOCK8, CDA, SCML4, FCMR, TMC8, PPCDC, SIT1, GRAP2, PTPN6, LILRA1, DAPP1, ARPC3, ADAM8,
DENND2D, HLA-A, SASH3, AIF1, STX10, IRF5, POU2F2, MX2, MICB, CD27, CCR6, MSL3, CNR2, CXCR3, TASL, PPM1N, PIK3CD, DEF6, ABI3, CYTH1, P2RY8, LCK, RUBCNL, BAX, GMFG,
CD82, ARHGAP30, ELF4, ISG20, CD86, PFKFB4, TBXAS1, ARL11, CASP8, TMEM156, ARPC4, S1PR4, COTL1, IRF8, ICAM3, TBC1D22A, VASP, IFNAR2, SOWAHD, CD52, CD180, HSH2D, PARVG, LST1, IL27RA,
TRADD, TMEM102, FERMT3, DOCK2, ARHGDIB, MCTP2, TLR10, LYPLA2, MYD88, RHOH, HCP5, CARD8-AS1, ARPC1B, MEF2B, SIGLEC10, ZNF296, MXD3, GPR65, PLCB2, ADGRG5, LRRC25, MAP4K1, APOBEC3F, PLEK, TSPOAP1-AS1,
TMC6, CORO7, CRLF3, BATF, RAB8A, CNPY3, TACC3, RIPK3, TRIM21, SIRT7, AOAH, TRIM25, ZC3H12D, HCLS1, NCF1B, PLCG2, MYO1G, BIN2, LINC01410, NCF1C, PIK3CG, GPR132, CARD11, TAP1, NMI

Kinase: CSK (C-terminal Src kinase)
